# positive regulation of branching involved in lung morphogenesis

Organism: Bos taurus
Source: Gene Ontology annotations
Aspect: biological process
Evidence codes: IEA electronic annotation; ISS sequence or structural similarity

Any process that increases the rate, frequency, or extent of the process in which a highly ordered sequence of patterning events generates the branched structures of the lung, consisting of reiterated combinations of bud outgrowth, elongation, and dichotomous subdivision of terminal units.

Genes annotated directly (1):
- BMP4 (bone morphogenetic protein 4): involved in, IEA; ISS

Identifier: GO:0061047
Parent terms: is a positive regulation of multicellular organismal process; is a regulation of branching involved in lung morphogenesis; is a positive regulation of morphogenesis of an epithelium
Regulates: positively regulates epithelial tube branching involved in lung morphogenesis
